Organism: Mus musculus
Source: Enrichr library KOMP2 Mouse Phenotypes 2022
Set type: genes associated with a phenotype
Resource: https://www.mousephenotype.org/

Genes (320):
Syce2, Myh1, Gnao1, Itch, Adam32, Arpc1a, Txnip, Vkorc1l1, Kmt5b, Clrn2, Cdk5rap2, Ptpdc1, Rusc1, Esr2, Nnat, Stag3, Cxcr1, Iqsec3, Dmxl2, Uhrf2, Tcf20, Cdh19, Scaf11, Npepps, Cers5,
Pdxp, Kcne1, Dnajb14, Jade2, Cmpk2, B3galnt2, Cyb561, Cyp17a1, Xkr4, Mc3r, Tram1, P3h1, Pcnx2, Serinc3, Postn, Ppp2r2a, Atg4a, Pink1, Pals2, Aktip, Kcnc3, Dytn, Erap1, Fndc9, Zdhhc20,
Hook3, Cpsf7, Shh, Trip13, Lysmd1, Lmod3, Arhgap17, Prdm10, Bscl2, Mrps22, Gpr15, Bbx, Ano8, Tox, Dusp3, Ptp4a1, Pias2, Ube3a, Cgrrf1, Wnt10b, Rer1, Osbpl8, Fzd3, Myc, Ube2j2,
Cspp1, Dnase1l2, Kbtbd8, Mavs, Ier5l, Bcorl1, Prdm14, Hdac8, Abcd3, Slc10a3, Cfap61, Trim37, Wdr45, Slc4a10, Cnot4, Ghrhr, Gsg1l, Msl1, Nr2f6, Dennd5b, Gsto1, Hectd3, Cpap, Ufm1, Nhlh2,
Alg13, Pcdh10, Agl, Ube2j1, Sncb, Kbtbd7, Sms, Runx2, Kdm3a, Timm50, Ptgr1, Cbarp, Hbs1l, Klhl9, Ghrh, Pigz, Nisch, Hdgfl3, Rwdd1, Rwdd2a, F2, Nfil3, Prpf6, Nbeal2, St18,
Sdc3, Adgrd1, Prss2, Brd9, Herc1, Sparc, Prkab1, Chic2, Dnd1, Clptm1l, Fbf1, Slc6a6, Sh3gl2, Minar2, Mamld1, Pxylp1, Syn3, Gabrg3, Eomes, Rab28, Pigf, Ube2d3, Lpgat1, Rab24, Cav3,
Kiss1r, Smc3, Lactb, Miga2, Anapc7, Duoxa2, Tspan13, Mynn, Sra1, Pcyox1l, Esrp1, Trim46, Tnrc6b, Zfp92, Nucb1, Dmd, Fndc3a, Zmym4, Edem3, Cxxc4, Clpp, Mmaa, Ankrd52, Elmod2, Cep19,
Trappc2l, Gprasp2, Camsap3, Mcu, Arl2bp, Spata22, F7, Chd2, Nacc1, Mylk4, Tdrd3, Cog6, Kti12, Cpt1c, Lce1f, Slc20a2, Ythdc2, Arl4d, Septin5, Pfn1, Spidr, Gas7, Med10, Rhobtb3, Ube3c,
Cdkl2, Adamts16, Rln3, Letmd1, Catsperz, Zc3h12c, Gmds, Ylpm1, Tmod2, Cybc1, Rrbp1, Trappc10, Mrap2, Thsd7a, Tmem138, Trappc9, Cnep1r1, Cxcl1, Otub1, Ikzf5, Dpf3, Mmp2, Il31ra, Mgrn1, Serpinb2,
Slc38a10, Bcap29, Stau2, Aqp1, Dpp8, Slc9a4, Negr1, Sema4d, G2e3, Rab3ip, Flnb, Selenot, Pkp4, Gria1, Golph3, Ncbp1, Lepr, Il3, Gngt2, Nek1, Tbc1d16, Coq8b, Atp8b1, Bach2, Fshr,
Tacr3, Swt1, Slc25a21, Dlg4, Eif4g2, Usp53, Banp, Alpk2, Stat1, Kazn, Coq2, Adgrf5, Rttn, Tnks, Nos1ap, Rhot2, Myo6, Dgki, Slc40a1, Foxk2, Adnp2, Mrpl23, Ncald, Aptx, Mapda,
Entpd6, Pth1r, Penk, Nexmif, Tmem132a, Dym, Pcif1, Slc22a17, Rab23, Ajap1, Smoc2, Sst, Tex38, Ighmbp2, Irx3, Tram2, Alg8, Qrsl1, Hectd2, Ppp2r5e, Ube4a, Prmt7, Ap1g1, Csnk1g3, Rbpms2,
Grm3, Farsa, Cnksr2, Med23, Baz2b, Spns2, Fancl, Clstn1, Txndc11, Ppm1a, Arl10, Syt1, Pepd, Phldb1, Cyp27b1, Bbs5, Pak1, Zfyve1, Bola1, Agpat4

Gene list: Decreased Bone Mineral Content (MP:0010124)
